Organism: Bos taurus
Source: Gene Ontology annotations
Aspect: molecular function
Evidence codes: IEA electronic annotation; ISS sequence or structural similarity

Genes annotated directly (1):
- NUDT3 (nudix hydrolase 3): enables, ISS; IEA

Further genes annotated to more specific terms (1):
- NUDT10 (nudix (nucleoside diphosphate linked moiety X)-type motif 10)

GO term: inositol diphosphate pentakisphosphate diphosphatase activity
Catalysis of the reaction: diphospho-1D-myo-inositol pentakisphosphate + H2O = 1D-myo-inositol hexakisphosphate + phosphate.
Identifier: GO:0052842
Parent terms: is a diphosphoinositol-polyphosphate diphosphatase activity
Child terms with annotated genes: inositol-5-diphosphate-1,2,3,4,6-pentakisphosphate diphosphatase activity (2)
